MOK (MOK protein kinase)
Homo sapiens, KEA3, The Kinase Library library

Content: substrates predicted from peptide-array kinase motifs

Predicted substrates (706):
ABHD15, ABLIM3, ACIN1, ADD1, ADRA1D, ADRA2A, ADRB1, AGGF1, AHDC1, AHNAK, AKAP11, AKAP12, AKAP17A, AKAP4, ALYREF, AMPH, ANAPC1, ANAPC2, ANK1, ANK2, ANKRD13D, ANKRD34A, APBA1, APC, ARFGEF3,
ARHGAP23, ARHGAP35, ARHGAP9, ARHGEF11, ARHGEF17, ARHGEF40, ARHGEF5, ARHGEF6, ARID1A, ARL6IP6, ASCL2, ASH1L, ATAD2, ATN1, ATXN2, ATXN7L2, AUTS2, AVPR2, BABAM1, BAD, BAHD1, BAIAP2L2, BAP1, BAZ2A, BBC3,
BCL11B, BCL7C, BCLAF1, BCLAF3, BICRA, BIRC6, BOD1L1, BOP1, BRCA1, BRF2, BRPF3, BSN, BTBD10, BTBD7, CACNA1H, CADPS, CAMSAP3, CAPN2, CARMIL2, CASKIN1, CASS4, CBARP, CBL, CCAR2, CCDC187,
CCDC6, CCDC61, CCDC74A, CCDC74B, CCDC86, CCDC9, CCDC97, CCNF, CD244, CDC42EP1, CDC5L, CDC7, CDCA2, CDHR2, CDK12, CDK13, CDK17, CENPA, CENPV, CEP131, CEP135, CEP170B, CEP350, CGAS, CHAMP1,
CHERP, CHRM1, CHST14, CIRSR, CIT, CLINT1, CLK3, CNOT12, CNTLN, COASY, COL12A1, COL14A1, COL17A1, COL4A2, CORO7, CPAP, CPEB2, CPEB3, CPEB4, CRACD, CRACDL, CREBZF, CROCC, CRTC1, CRYBG3,
CSTF2T, CT83, CTAG2, CTNND1, CWC22, CXCL16, CYS1, DAPK3, DAZAP1, DCAF12, DCBLD1, DCLK1, DCLK2, DCP1A, DCUN1D4, DCX, DDX49, DDX54, DGAT1, DGKQ, DGKZ, DLG5, DMAC1, DMWD, DNM1,
DNM3, DNMBP, DNTTIP2, DOCK4, DOK2, DONSON, DOT1L, DROSHA, DTX1, DTX3L, E2F4, E2F7, EFNB2, EIF4B, EIF4ENIF1, ELL, EMD, EMSY, ENOX1, ENOX2, EOMES, EPB41, EPB41L1, EPC1, EPHB4,
EPS8L3, ERBIN, ERMP1, EXO1, EXPH5, EZH2, EZHIP, FAF1, FAM110A, FAM117A, FAM169A, FAM171A2, FAM178B, FAM53B, FAM53C, FANCE, FANCM, FARP1, FARP2, FAT2, FAT4, FBRS, FBRSL1, FBXO46, FCHO2,
FGD2, FGD4, FHDC1, FHOD1, FILIP1L, FLT3, FRS2, FXYD1, FZR1, GAB1, GABBR1, GAS2L1, GATAD2A, GCN1, GFAP, GFI1, GIGYF2, GLCCI1, GLI2, GMIP, GNAS, GON7, GORASP1, GPRIN1, GRAMD1B,
GSS, GTF2F1, GTF2I, H3-3A, H3-3B, H3-4, H3-7, H3C1, H3C10, H3C11, H3C12, H3C13, H3C14, H3C15, H3C2, H3C3, H3C4, H3C6, H3C7, H3C8, HABP4, HCN1, HEATR5A, HELZ, HEPACAM,
HERC1, HERC2, HEXIM1, HIRIP3, HIVEP2, HJURP, HMGB1, HNRNPF, HNRNPL, HNRNPLL, HNRNPU, HNRNPUL1, HSF1, HSPA8, ICE2, IFIH1, IL17RC, IL4R, INO80C, INO80E, INPP5E, INPP5J, INTS8, IQCC, IRF2BP1,
IRF2BPL, IRS2, ITCH, ITPKA, ITPKB, ITSN1, JMJD1C, JSRP1, KALRN, KANK2, KANK3, KANSL3, KAT5, KAT7, KAT8, KATNA1, KATNIP, KBTBD11, KCNQ3, KCTD2, KDF1, KDM3B, KDM4B, KHNYN, KIAA1671,
KIF19, KIF1C, KIF23, KIF24, KIF26B, KIR3DL1, KLF11, KMT2B, KMT2C, KMT2D, KSR1, KSR2, LARP1, LATS1, LBR, LCP2, LDB3, LHX2, LIMA1, LIN37, LIN54, LMOD2, LRFN4, LRRC1, LRRFIP2,
LSM11, LUZP1, LYL1, MACF1, MADD, MAP1A, MAP1S, MAP2, MAP2K1, MAP3K1, MAP3K11, MAP3K21, MAP4K5, MAP7, MAP7D1, MAP7D2, MAPKAP1, MAPRE2, MAPT, MAST1, MAST2, MAST4, MATR3, MAZ, MED1,
MED12L, MED13, MED9, MEF2D, METTL14, MICAL3, MICALL1, MICALL2, MIIP, MKI67, MLLT6, MLXIPL, MMP14, MORC2, MPHOSPH9, MPLKIP, MSL1, MTA2, MTX1, MVB12B, MYBBP1A, MYO16, MYO18B, NAPG, NAPRT,
NBEA, NCBP3, NCF2, NCF4, NCOA1, NCOR1, NECTIN2, NES, NFATC1, NFATC3, NFATC4, NFIX, NFKB2, NHSL1, NHSL3, NIBAN3, NIPBL, NKX2-4, NLGN2, NOCT, NPHP4, NSD2, NSD3, NSMCE4A, NUMA1,
NUP107, OBSCN, OCIAD1, OIP5, OPHN1, PAGR1, PALLD, PALMD, PAN3, PANK2, PARD3, PBRM1, PCLO, PCM1, PCNT, PCNX3, PDE3B, PDGFRB, PDLIM2, PEAR1, PEG10, PELI1, PERM1, PHACTR4, PHETA1,
PHF1, PHF12, PHF2, PHLDB1, PHLDB2, PHRF1, PIANP, PIKFYVE, PKMYT1, PKN3, PKP4, PLEKHA4, PLEKHG5, PLEKHG6, PLEKHH1, PLEKHO2, POLH, POLL, POLR2B, POM121, PPFIA1, PPIG, PPIP5K2, PPL, PPM1J,
PPP1CA, PPP1CB, PPP1CC, PPP1R10, PPP1R13B, PPP1R13L, PPP1R18, PPP1R1A, PPP1R1B, PPP1R1C, PPP1R35, PPP1R37, PPP1R3D, PPP2R3A, PRAM1, PRC1, PRDM1, PRDM2, PRICKLE3, PRKAG2, PRM2, PROB1, PROSER3, PRP4K, PRR36,
PTBP3, PTPN3, PTPRF, PWWP2B, RAB40C, RABGAP1L, RAD9A, RALGAPA1, RAPGEF6, RAPH1, RARA, RARG, RASAL3, RASL11A, RAVER1, RB1, RBM10, RBM12B, RBM15, RBM17, RBM47, RBM8A, RBMX, RBMXL1, RC3H1,
REM2, REV3L, REXO1, REXO4, RGS3, RIMBP2, RIPOR1, RITA1, RLF, RLIM, RMI2, RNF223, RNF5, RNPS1, ROBO1, RPAP1, RPL18, RPS6KA4, RPS7, RPUSD1, RSPH3, SAC3D1, SACK1E, SACK1H, SAMD1,
SCAF1, SCAF11, SCAP, SCRIB, SELENON, SEMA6B, SEPTIN9, SETD1A, SETD1B, SGIP1, SH3BP1, SH3KBP1, SHANK1, SHANK3, SHB, SHC1, SHKBP1, SHROOM1, SHROOM3, SIK1, SIPA1, SIPA1L3, SIRT6, SKI, SLAIN2,
SLBP, SLC12A9, SLCO4A1, SLX4, SMARCC1, SMARCC2, SND1, SNIP1, SNPH, SNTA1, SNW1, SOBP, SON, SOS1, SOX18, SOX5, SPATA13, SPEG, SPEN, SPN, SPNS2, SPTBN1, SRRM1, SRRM2, SRRM3,
SRSF1, SRSF10, SRSF11, SRSF2, SRSF3, STRN4, SUDS3, SUN2, SYAP1, SYN1, SYN3, SYNPO, SYNPO2L, SYT17, TAF3, TAF4, TAF9, TANC1, TANC2, TBC1D17, TBKBP1, TBX18, TBX21, TENM4, TEP1,
TERF1, TERT, TFAM, TGIF1, TGM1, THAP7, THRAP3, TICRR, TJP1, TLK1, TMED8, TMEM259, TMIGD2, TNFRSF1A, TNIP1, TNRC18, TNRC6A, TNS3, TOPBP1, TP53BP2, TPPP, TPR, TPRN, TRA2A, TRA2B,
TRIM2, TRIM3, TRIO, TRIOBP, TRIP10, TRPC6, TRPS1, TRRAP, TSC22D4, TSSC4, TTC9, TTN, TWIST1, TXNRD3, UBA6, UBAC1, UBR4, UBR5, UBXN2B, UHRF1, UNC45A, USB1, USP11, USP15, USP20,
USP35, USP36, USP42, VCY, VCY1B, VDR, VGF, VIRMA, VPS13D, VRK3, WASF1, WDR4, WDR47, WDR7, WIZ, WNK3, WWC1, XIRP2, XKR4, YJU2B, YRDC, YTHDC1, ZBED4, ZC3H11A, ZC3H11B,
ZC3H12A, ZC3H13, ZC3H18, ZC3H4, ZC3HAV1, ZCCHC7, ZFHX3, ZFP36, ZFP91, ZFPL1, ZFYVE26, ZKSCAN4, ZMYM3, ZNF212, ZNF219, ZNF318, ZNF324, ZNF408, ZNF446, ZNF469, ZNF513, ZNF574, ZNF576, ZNF608, ZNF638,
ZNF777, ZNF784, ZRANB1, ZRSR2, ZZEF1, ZZZ3
